# DKFZp434H247

Organism: Homo sapiens
Source: miEAA, NPInter mature

microRNAs (1):
- hsa-miR-92a-1-5p
